Gene group: Pentatricopeptide repeat containing (PTCD)
Species: Homo sapiens
Database: HGNC gene groups
Description: References: PMID:23635806.
Identifier: HGNC group 1823

Members (7):
- LRPPRC (leucine rich pentatricopeptide repeat containing)
- MRPS27 (mitochondrial ribosomal protein S27)
- POLRMT (RNA polymerase mitochondrial)
- PRORP (protein only RNase P catalytic subunit)
- PTCD1 (pentatricopeptide repeat domain 1)
- PTCD2 (pentatricopeptide repeat domain 2)
- PTCD3 (pentatricopeptide repeat domain 3)
